Gene list: abnormal retinal development
Species: Mus musculus (genes given as human orthologs)
Database: Harmonizome dataset MPO Gene-Phenotype Associations
Description: anomaly in any of the steps during embryogenesis that produce the nerve layer lining in the back of the eye which senses light, and creates impulses that travel through the optic nerve to the brain (Mammalian Phenotype Ontology, MP_0009772)
Link: http://www.informatics.jax.org/searches/Phat.cgi?id=MP:0009772
Set type: phenotype
Association: gene-phenotype associations from phenotyping studies of knockout mice
Measurement: association by various assays depending on phenotype

Genes (17):
- CDKN2A (cyclin dependent kinase inhibitor 2A)
- E2F1 (E2F transcription factor 1)
- FIGN (fidgetin, microtubule severing factor)
- LAMB2 (laminin subunit beta 2)
- MAB21L2 (mab-21 like 2)
- MITF (melanocyte inducing transcription factor)
- MTA1 (metastasis associated 1)
- MYD88 (MYD88 innate immune signal transduction adaptor)
- NTRK2 (neurotrophic receptor tyrosine kinase 2)
- PAX6 (paired box 6)
- PRPH2 (peripherin 2)
- RORB (RAR related orphan receptor B)
- RPL24 (ribosomal protein L24)
- TICAM1 (TIR domain containing adaptor molecule 1)
- TLR4 (toll like receptor 4)
- TP53BP2 (tumor protein p53 binding protein 2)
- VSX2 (visual system homeobox 2)
